Gene set: SLC25A34-AS1
Species: Homo sapiens
Database: Enrichr library lncHUB lncRNA Co-Expression
Set type: genes whose expression correlates most with the named gene across public RNA-seq samples
Resource: https://amp.pharm.mssm.edu/lnchub/

Genes (100):
ABRA ACTA1 ACTN2 ACTN3 ADSS1 AGBL1 AMPD1 ANKRD23 ANKRD39 APOBEC2 ART1 ASB10 ASB12 ASB15 ATP2A1 C10orf71 C4orf54 CACNA1S CALML6 CASQ1 CAVIN4 CDHR5 CHRNA10 CKM CKMT2
CMYA5 COX6A2 CSRP3 DHRS7C DUSP13B DUSP29 ENO3 FBP2 FBXO40 FGF6 FITM1 FSD2 HRC KBTBD13 KCNA7 KLHL30 KLHL31 KLHL33 KLHL40 KLHL41 LDB3 LMOD2 LMOD3 LRRC30 LRRC39
LSMEM1 MB MSS51 MYF6 MYH13 MYH2 MYH6 MYL2 MYL3 MYLK2 MYLK3 MYO18B MYOM1 MYOM2 MYOM3 MYOT MYOZ1 MYOZ3 MYPN NEB NRAP PDK2 PGAM2 PLPP7 PPP1R3A
RPL3L SCN4A SLC25A34 SLC7A9 SLN SMCO1 SMPX SMTNL1 SMYD1 SRL STAC3 STRIT1 SYPL2 TMEM143 TMOD4 TNNC2 TNNI2 TRDN TTN TXLNB UCP3 UNC45B XIRP1 XIRP2 YIPF7
